Organism: Homo sapiens
Source: ChEA3 tissue library, circulatory
Content: genes co-expressed with the factor in samples of this tissue

Co-expressed genes (300):
MEX3A, WWTR1, EMCN, FLI1, MAPRE2, ALDH1A2, CTTNBP2NL, ELK3, NHSL2, MYRIP, ADAMTS18, PRICKLE1, SKAP2, PBX2, TLE3, CALCRL, UBE2R2, LDB2, LPCAT2, BRD3, AIF1L, RFK, TSPAN18, RPL10P1, KLHL4,
CRACDL, HIP1, HOXA10, ZNF521, PIK3C2B, GATA3, KLHL13, CRTAC1, RNASE1, TRIM5, HOXA11, RGS12, FAM78A, JAG2, ERG, SLC5A10, WSCD1, EEF1A1P22, F11R, CYYR1, LAP3P2, MAML3, SHE, EEF1A1P29, EEF1A1P13,
TIE1, PRCP, NR2F2, LIMS1, EEF1A1P12, CPNE5, CMIP, HOXA2, RPS4XP22, EEF1A1P33, RPL36A-HNRNPH2, GRIK5, EEF1A1P24, FMNL3, RP11-553P9.1, TMC7, PURG, NYNRIN, DEGS2, RP11-435I10.4, VGLL4, HOXA5, JCAD, MID2, EPAS1,
RPL3P7, TMSB4Y, AC090498.1, EEF1A1P4, RHOJ, EEF1A1P38, ARRB1, RP3-337H4.6, RPL4P3, GPR146, RPL7P11, RPS2P48, KIF26A, TRAF7, ADCY4, NOS3, EFNB2, ITGA10, RP11-183G22.1, RP11-296A18.5, PROCR, SHROOM2, SULT1C4, CASP6, SLC5A2,
GATC, AC016712.2, HOXD4, FRMD4B, C17orf58, EEF1A1P19, BTBD7, ZBED3, WWC3, CCDC88C, ZMAT3, RPL7P26, RPL7P47, SOX13, RPL7AP58, SOX18, ST3GAL2, EIF4BP7, HOXA10-HOXA9, MYO5C, SHROOM4, RPL13P12, MIMS3P, EEF1A1P25, ADAMTS7P1,
BCAM, RALGAPA2, RP11-100N21.1, BMP6, RPS15AP5, RPL12P19, PECAM1, RP11-564A8.4, AQP5, EEF1A1P9, GS1-184P14.2, EPHB4, CAVIN2, CTBP2, HNRNPA1P61, RPL5P27, RPL10AP6, RP11-771F20.1, RPL5P18, CCM2L, HOXA9, MARCKSL1, THSD1, RPL12P15, NRG1,
EIF4BP2, RDX, ORAI2, TBX1, BFSP1, ARAP3, HNRNPA1P12, HOXA7, DACH1, NRP2, MMRN2, RP11-104D3.2, GAPDHP63, ZCCHC3, AGBL5, CEP68, AC016894.1, CPLX1, TM4SF1, RP11-159H3.1, BEND7, RP11-144C15.2, MTMR10, RPLP0P6, RPL5P9,
AC000089.3, KCTD12, EEF1A1P32, MTCO1P2, TAMALIN, HNRNPA1P34, RPL29P12, RP11-146N23.1, PPM1D, ITGB4, GDPD5, PALMD, CTA-351J1.1, RPL23AP63, EFCC1, HSPA2, RP5-1057J7.1, EIF3L, RPS2P35, NXN, TMCC3, FTH1P16, DMTN, ACTN4P1, RAB3D,
TSPAN5, RHOBTB1, RPL5P30, RP11-7D5.2, B4GALT5, ZFTA, ZNF711, RP11-956J14.2, RP11-342F17.1, ZNF618, AR, AP000281.1, RP11-439L8.2, BANF1P3, GOLGA7B, RP4-706A16.3, SERPINH1P1, HOMER3, MANSC1, RP11-58A17.2, MATCAP1, DLL1, RPL23AP57, DUSP18, ZNF467,
NACA2, RPL21P75, CFL1P2, DAB2IP, RP11-133K1.1, HOXD8, RP4-595K12.1, ITPKB, RPS3AP43, RP11-10D7.5, TPT1P5, RPL13AP3, ST8SIA6, FAM174B, CYP27A1, RP11-568J23.1, RPL21P4, RUNX1T1, RP11-734J24.1, WASF2, HHEX, ACTG1P15, MTUS1, CD109, RPSAP45,
TPT1P11, SELENON, FOXC1, FGD5, CTC-260F20.3, RP11-112J1.1, CLEC14A, FIGNL2, SLC6A6, SH2B3, KIAA1671, BEX4, IGF2BP1, GIPC3, LIX1L, EIF3CL, GDF3, TP53, TPT1P12, PCGF3, PRXL2A, RPL21P9, RPL29P3, INPP5D, RP1-40G4P.1,
PRICKLE4, RPL17P26, RPL7AP30, RPL7AP34, CYRIA, BTF3P13, CCNJ, SC22CB-1E7.1, HNRNPA1P13, RP11-326E7.1, RPS14P4, MAP3K11, EBF4, RP1-292B18.1, CATSPERH, ZNF362, GIPC2, PRKCH, TAOK2, MTATP6P2, HMG20A, RP11-475C16.1, SWAP70, LATS2, RPL12P35

Transcription factor: SOX4 (SRY-box transcription factor 4)
